sulfur compound biosynthetic process
Rattus norvegicus, Gene Ontology annotations

The chemical reactions and pathways resulting in the formation of compounds that contain sulfur, such as the amino acids methionine and cysteine or the tripeptide glutathione.

Identifier: GO:0044272
Synonyms: sulfur compound anabolism; sulfur compound biosynthesis; sulfur compound formation; sulfur compound synthesis
Parent terms: is a sulfur compound metabolic process; is a biosynthetic process
Child terms with annotated genes: sulfur amino acid biosynthetic process (12); S-adenosylmethionine biosynthetic process (5); glutathione biosynthetic process (9); lipoate biosynthetic process (1); coenzyme A biosynthetic process (10); thiamine-containing compound biosynthetic process (6); alkanesulfonate biosynthetic process (6); 3'-phosphoadenosine 5'-phosphosulfate biosynthetic process (2); hydrogen sulfide biosynthetic process (3); acyl-CoA biosynthetic process (34); glutathione derivative biosynthetic process (4); leukotriene D4 biosynthetic process (2)
Aspect: biological process
Evidence codes: IEA electronic annotation

Genes annotated directly (1):
- Cbs (cystathionine beta synthase): involved in, IEA

Further genes annotated to more specific terms (87):
Acaca, Acacb, Acat1, Acly, Acot7, Acsl1, Acsl4, Acsl5, Acsl6, Acss1, Acss2, Ado, Bhmt, Bhmt2, Cacna1a, Cdo1, Coasy, Cryaa, Csad, Cth, Dcakd, Dip2a, Dlat, Dld, Dlst,
Elovl1, Elovl3, Elovl4, Elovl5, Elovl6, Elovl7, Fmo1, Fmo3, Fmo6, Gcdh, Gclc, Gclm, Ggt1, Ggt5, Gss, Gsta1, Gsta2, Gstm1, Gstp1, Hagh, Lias, Mat1a, Mat2a, Mat2al1, Mat2b,
Mcee, Mettl16, Mgst2, Mlycd, Mmut, Mpc1, Mpc2, Mpst, Mthfd1, Mthfd1-ps1, Mthfr, Mtr, Mtrr, Nit2, Ogdh, Pank1, Pank2, Pank3, Pank4, Papss1, Papss2, Pcca, Pdha1, Pdha2, Pdhb,
Pdhx, Pdk4, Ppcdc, Ppcs, Slc19a2, Slc19a3, Slc1a1, Slc1a2, Slc25a19, Slc25a19l1, Thtpa, Tpk1
